vasoconstriction
Homo sapiens, Harmonizome dataset GO Biological Process Annotations 2015

A decrease in the diameter of blood vessels, especially arteries, usually causing an increase in blood pressure. (Gene Ontology, GO_0042310)

Link: http://amigo.geneontology.org/amigo/term/GO:0042310
Set type: biological process

Genes (30):
ACTA2, ADRA1A, ADRA1B, ADRA1D, AGT, AVP, BBS2, BDKRB2, CAV1, DRD5, EDN1, EDN2, EDN3, EDNRA, EDNRB, HTR1A, HTR1B, HTR1D, HTR2A, HTR2B, HTR7, KEL, MANF, MKKS, P2RX1,
PIK3C2A, RAP1GDS1, SLC6A4, SLC8A1, TRPM4
